Pilarowski-Bjornsson syndrome
Homo sapiens, Rat Genome Database disease ontology annotations

An autosomal dominant intellectual developmental disorder characterized by delayed development, impaired intellectual development, speech apraxia, and mild dysmorphic features that has material basis in heterozygous mutation in the CHD1 gene on chromosome 5q.

Identifier: DOID:0070757
Synonyms: CHD1-RELATED CONDITION; developmental delay and speech apraxia with or without seizures; PILBOS
Parent terms: is a autosomal dominant intellectual developmental disorder; is a syndrome
Evidence codes: IAGP association of genotype and phenotype

Genes annotated directly (1):
- CHD1 (chromodomain helicase DNA binding protein 1): IAGP from ClinVar; IAGP from OMIM; IAGP from ClinVar PMID:25418537; 1 more
